# retinitis pigmentosa 84

Organism: Rattus norvegicus
Source: Alliance of Genome Resources disease annotations
Evidence codes: IEA electronic annotation

A retinitis pigmentosa characterized by onset of night blindness between ages 3 and 4 years and complete blindness as early as age 7 that has material basis in homozygous or compound heterozygous mutation in the DHX38 gene on chromosome 16q22.2.

Associated genes (1):
- Dhx38 (DEAH-box helicase 38): implicated via orthology, IEA based on DHX38 (Hsa)

Identifier: DOID:0112141
Synonyms: DHX38-RELATED CONDITION; RP84
Parent terms: is a autosomal recessive disease; is a retinitis pigmentosa
